# immunodeficiency 19

Organism: Homo sapiens
Source: Alliance of Genome Resources disease annotations
Evidence codes: IAGP association of genotype and phenotype

A severe combined immunodeficiency characterized by onset in early infancy of recurrent bacterial, viral, and fungal infections with a T cell-negative, B cell-positive, natural killer cell-positive immune cell phenotype that has material basis in homozygous or compound heterozygous mutation in the CD3D gene on chromosome 11q23.3.

Associated genes (1):
- CD3D (CD3 delta subunit of T-cell receptor complex): implicated, IAGP

Identifier: DOID:0111972
Synonyms: CD3-delta deficiency; IMD19; SCID T cell-negative, B cell-positive, NK cell-positive; severe combined immunodeficiency 19; severe combined immunodeficiency, T-cell-negative, B-cell-positive, NK-cell-positive
Parent terms: is a autosomal recessive disease; is a severe combined immunodeficiency
